chaperonin ATPase complex
Candida albicans SC5314, Gene Ontology annotations

Multisubunit protein complex with 2x7 (Type I, in most cells) or 2x8 (Type II, in Archaea) ATP-binding sites involved in maintaining an unfolded polypeptide structure before folding or to entry into mitochondria and chloroplasts.

Identifier: GO:0016465
Parent terms: is a protein folding chaperone complex; part of cytosol
Aspect: cellular component
Evidence codes: ISS sequence or structural similarity

Genes annotated directly (1):
- CCT8 (chaperonin-containing T-complex subunit): part of, ISS PMID:9846730
